Ornithine transcarbamylase deficiency
Homo sapiens, Enrichr library Rare Diseases AutoRIF Gene Lists

Set type: genes associated with a disease
Resource: https://amp.pharm.mssm.edu/geneshot/

Genes (108):
ABCB11, ABO, ACADVL, ADA, ADO, AIDA, APOB, AQP4, ARC, ARG1, ARG2, ASL, ASS1, ATP7B, ATP8B1, BAD, BAX, BCL2, BCL2L1, C2, C5, C7, CA1, CA2, CD4,
CDK2, CGA, CHAT, CIC, CIT, CPM, CPS1, CYBB, CYP21A2, DHFR, DMD, DNAJB1, DPYD, EBP, ETFDH, F2, FAP, FAU, FER, FMR1, G6PC1, GAA, GAL, GAN, GBA1,
GFAP, GK, HCCS, HGS, HPN, HPRT1, HRC, HSPA8, IGFBP3, IL10, LCT, LPP, MADD, MAGEL2, MAK, MALL, MID1, MID1IP1, MMACHC, MMUT, MTHFR, NAGS, NF1, NGF, OTC,
PALM, PDHA1, PGD, PIGR, PML, PNP, POLE, POLL, PTER, PTS, RAB27A, RELA, REN, RPGR, SLC22A5, SLC25A13, SLC25A15, SLC25A2, SOD1, SRI, SRY, SYTL5, TAT, TERT, TF,
TFEB, THEMIS, TRIO, TSPAN7, TUBB, TYR, VIT, XK
